Relations of Homo sapiens NEFM in curated interaction databases, through Pathway Commons

NEFM interacts with ABCD3 (BioGRID) [PMID 34079125]; AP3M1 (BioGRID) [PMID 34079125]; APOE (BioGRID/HPRD) [PMID 8620924]; BAP1 (BioGRID) [PMID 35446349]; BICD2 (BioGRID) [PMID 34079125]; CAD (BioGRID) [PMID 34079125]; CALD1 (IntAct/BioGRID) [PMID 26496610, 35271311]; CALM1 (BioGRID) [PMID 35271311]; CALM2 (BioGRID) [PMID 35271311]; CALM3 (BioGRID) [PMID 35271311]; CAPN1 (IntAct/BioGRID) [PMID 28514442, 33961781]; CAPZB (BioGRID) [PMID 35271311]; CCDC106 (IntAct/BioGRID) [PMID 26186194, 28514442, 33961781]; CCDC120 (IntAct/BioGRID) [PMID 28514442, 33961781]; CCHCR1 (IntAct/BioGRID) [PMID 28514442]; CDC42BPA (BioGRID) [PMID 35271311]; CDK5 (HPRD) [PMID 10762698]; CEP63 (IntAct) [PMID 35709258]; CFAP184 (BioGRID) [PMID 33961781]; CFTR (IntAct) [PMID 36012204]; CIT (BioGRID) [PMID 31586073]; CLUAP1 (BioGRID) [PMID 29615496]; CRYBG1 (BioGRID) [PMID 33961781, 34079125]; CTTN (BioGRID) [PMID 35271311]; CUL4B (BioGRID) [PMID 28225217].
NEFM interacts with DES (IntAct/BioGRID) [PMID 28514442, 33961781]; DISC1 (IntAct/BioGRID) [PMID 17043677, 31413325]; DLG5 (BioGRID) [PMID 34079125]; DNAJA2 (IntAct/BioGRID) [PMID 26496610]; DNTTIP1 (IntAct/BioGRID) [PMID 26496610]; DRD2 (BioGRID) [PMID 12122054]; DSCAM (IntAct) [PMID 35914814]; DSP (BioGRID) [PMID 34079125]; EPPK1 (BioGRID) [PMID 33961781]; ERC1 (BioGRID) [PMID 34079125]; ETS1 (IntAct) [PMID 20195357]; EVI5 (BioGRID) [PMID 33961781, 34079125]; FAM167A (IntAct/BioGRID) [PMID 28514442, 33961781]; FAM83H (BioGRID) [PMID 34079125]; FANCD2 (BioGRID) [PMID 31180492]; FASTKD5 (BioGRID) [PMID 34079125]; FBXW5 (IntAct/BioGRID) [PMID 28514442, 33961781]; FHAD1 (BioGRID) [PMID 35271311]; FOS (IntAct/BioGRID) [PMID 20195357]; GAN (IntAct/BioGRID) [PMID 26460568, 28514442, 33961781]; GFAP (IntAct/BioGRID) [PMID 28514442, 33961781]; GLDC (BioGRID) [PMID 34244482]; GOLGA2 (IntAct/BioGRID) [PMID 28514442, 33961781]; HBB (BioGRID) [PMID 33961781]; HDAC1 (BioGRID) [PMID 34709266].
NEFM interacts with HSPD1 (IntAct/BioGRID) [PMID 30021884]; HTT (IntAct/BioGRID) [PMID 25959826]; IDE (BioGRID) [PMID 33961781]; IKBKG (IntAct/BioGRID) [PMID 28514442]; INA (IntAct/BioGRID) [PMID 28514442, 33961781, 34079125]; IQCB1 (IntAct/BioGRID) [PMID 21565611]; IQCJ-SCHIP1 (BioGRID) [PMID 33961781]; ITSN1 (IntAct) [PMID 35914814]; JUN (IntAct) [PMID 20195357, 25609649]; KDELR2 (BioGRID) [PMID 34079125]; KDM1A (BioGRID) [PMID 34709266]; KIF14 (BioGRID) [PMID 31586073]; KIF20A (BioGRID) [PMID 31586073]; KIF7 (IntAct/BioGRID) [PMID 28514442, 33961781, 34079125]; KRT14 (BioGRID) [PMID 33961781]; KRT16 (BioGRID) [PMID 33961781]; KRT18 (BioGRID) [PMID 34079125]; KRT19 (BioGRID) [PMID 34079125]; KRT222 (BioGRID) [PMID 33961781]; KRT27 (BioGRID) [PMID 33961781]; KRT31 (BioGRID) [PMID 33961781]; KRT32 (BioGRID) [PMID 33961781]; KRT37 (BioGRID) [PMID 33961781]; KRT38 (BioGRID) [PMID 33961781]; KRT39 (BioGRID) [PMID 33961781].
NEFM interacts with KRT7 (BioGRID) [PMID 33961781]; KRT8 (BioGRID) [PMID 34079125]; KRT86 (BioGRID) [PMID 33961781]; LRRC49 (BioGRID) [PMID 34079125]; LURAP1L (IntAct/BioGRID) [PMID 26186194, 28514442, 33961781]; MAP7 (BioGRID) [PMID 33961781]; MAPK1 (HPRD) [PMID 10762698]; MAPRE1 (BioGRID) [PMID 35271311]; MAPT (IntAct/HPRD) [PMID 10762698, 35063084]; MCM2 (BioGRID) [PMID 25963833]; MCM7 (BioGRID) [PMID 34079125]; MDM2 (IntAct) [PMID 20195357]; MINK1 (HPRD) [PMID 15032605]; MLLT6 (IntAct/BioGRID) [PMID 28514442, 33961781]; MYC (BioGRID) [PMID 35013218]; MYCN (BioGRID) [PMID 35013218]; MYO9B (BioGRID) [PMID 35271311]; NEFH (IntAct/BioGRID/HPRD) [PMID 2557834, 10762698, 28514442, 33961781]; NEFL (IntAct/BioGRID) [PMID 28514442, 32296183, 33961781, 34079125]; NES (IntAct/BioGRID) [PMID 28514442, 33961781, 34079125]; NR4A2 (IntAct) [PMID 20195357]; NUP188 (BioGRID) [PMID 34079125]; NUP205 (BioGRID) [PMID 34079125]; NUP62 (BioGRID) [PMID 33961781]; NUP93 (BioGRID) [PMID 34079125].
NEFM interacts with PDHA1 (IntAct/BioGRID) [PMID 29128334]; PHF21A (BioGRID) [PMID 34709266]; PLEC (IntAct/BioGRID) [PMID 28514442, 33961781, 34079125]; PLK1 (BioGRID) [PMID 34079125]; POC5 (IntAct) [PMID 35709258]; PPP1R9B (BioGRID) [PMID 28634551]; PPP2R5A (BioGRID) [PMID 33961781]; PRKACA (BioGRID) [PMID 28634551]; PRKN (BioGRID) [PMID 24244333]; PRMT1 (BioGRID) [PMID 34728620]; PRMT8 (BioGRID) [PMID 26186194]; PSG9 (BioGRID) [PMID 26186194]; PSMC5 (BioGRID) [PMID 34079125]; PTBP3 (IntAct) [PMID 22575643]; PTPN12 (BioGRID) [PMID 33961781]; RAB11A (BioGRID) [PMID 35271311]; RAC3 (IntAct) [PMID 20195357]; RB1 (IntAct/BioGRID) [PMID 20195357]; RCOR1 (BioGRID) [PMID 34709266]; RNF144A (BioGRID) [PMID 29212245]; RPRD1B (IntAct/BioGRID) [PMID 26496610]; RSPRY1 (IntAct/BioGRID) [PMID 28514442, 33961781]; S100P (BioGRID) [PMID 33961781]; SART3 (BioGRID) [PMID 24984263]; SCHIP1 (BioGRID) [PMID 33961781].
NEFM interacts with SENP3 (BioGRID) [PMID 34079125]; SIRT7 (BioGRID) [PMID 22586326]; SLC16A11 (IntAct) [PMID 28666119]; SLC25A10 (BioGRID) [PMID 34079125]; SLC25A11 (BioGRID) [PMID 34079125]; SLC25A13 (BioGRID) [PMID 34079125]; SLC25A4 (BioGRID) [PMID 34079125]; SLC7A5 (BioGRID) [PMID 35271311]; SLC7A6 (BioGRID) [PMID 35271311]; SMAD2 (IntAct/BioGRID) [PMID 20195357]; SMURF1 (BioGRID) [PMID 34662580]; SNCA (BioGRID) [PMID 36634849]; SPDL1 (BioGRID) [PMID 30258100]; SQSTM1 (IntAct/BioGRID) [PMID 20562859]; SS18 (IntAct/BioGRID) [PMID 26496610]; SSX2 (BioGRID) [PMID 26496610]; SSX2B (BioGRID) [PMID 26496610]; STOML2 (IntAct/BioGRID) [PMID 26496610]; STXBP1 (HPRD) [PMID 12963086]; SYCE1 (BioGRID) [PMID 33961781]; SYNC (IntAct/BioGRID) [PMID 28514442, 33961781]; TNIK (IntAct/BioGRID) [PMID 17043677, 31413325]; TNIP1 (BioGRID) [PMID 36898370]; TPGS1 (BioGRID) [PMID 34079125]; TRIP13 (BioGRID) [PMID 34079125].
NEFM interacts with VIM (IntAct/BioGRID) [PMID 27173435, 28514442, 32296183, 33961781, 34079125, 35271311]; VWA8 (BioGRID) [PMID 33961781]; WDR45 (BioGRID) [PMID 34079125]; XPOT (BioGRID) [PMID 34079125]; ZWINT (BioGRID) [PMID 34079125].